# SMN complex

Organism: Gallus gallus
Source: Gene Ontology annotations
Aspect: cellular component
Evidence codes: IBA biological aspect of ancestor; IEA electronic annotation; ISS sequence or structural similarity

A protein complex that contains the survival motor neuron (SMN) protein and at least eight additional integral components, including the Gemin2-8 and Unrip proteins; the complex is found in the cytoplasm and in nuclear Gems, and is involved in spliceosomal snRNP assembly in the cytoplasm and in pre-mRNA splicing in the nucleus.

Genes annotated directly (7):
- DDX20 (DEAD-box helicase 20): part of, IBA; IEA
- FMR1 (Fragile X messenger ribonucleoprotein 1): colocalizes with, IEA
- GEMIN2 (gem nuclear organelle associated protein 2): part of, IEA
- GEMIN4 (gem nuclear organelle associated protein 4): part of, IEA; IBA
- GEMIN5 (gem nuclear organelle associated protein 5): part of, IBA; IEA
- GEMIN8 (gem nuclear organelle associated protein 8): part of, IEA; IBA
- STRAP (serine/threonine kinase receptor associated protein): part of, ISS; IBA; IEA

Identifier: GO:0032797
Synonyms: SMN core complex; survival motor neuron complex
Parent terms: is a Sm-like protein family complex; part of SMN-Sm protein complex
